Transcription factor: SMAD1 (SMAD family member 1)
Species: Homo sapiens
Database: DoRothEA
Confidence scale: A (highest, curated) to E (lowest, predicted from motifs or co-expression)

Confidence C, positive mode of regulation (17):
- ARHGEF3 (Rho guanine nucleotide exchange factor 3)
- ARID1A (AT-rich interaction domain 1A)
- CDKN1A (cyclin dependent kinase inhibitor 1A)
- CTNNB1 (catenin beta 1)
- GDF15 (growth differentiation factor 15)
- ID2 (inhibitor of DNA binding 2)
- ID3 (inhibitor of DNA binding 3)
- IGF2R (insulin like growth factor 2 receptor)
- LYN (LYN proto-oncogene, Src family tyrosine kinase)
- MRPS27 (mitochondrial ribosomal protein S27)
- SPP1 (secreted phosphoprotein 1)
- STK32B (serine/threonine kinase 32B)
- TANC1 (tetratricopeptide repeat, ankyrin repeat and coiled-coil containing 1)
- TNFRSF11B (TNF receptor superfamily member 11b)
- XPO7 (exportin 7)
- ZEB2 (zinc finger E-box binding homeobox 2)
- ZNF521 (zinc finger protein 521)
